Organism: Homo sapiens
Source: miEAA, miRWalk GO mature

microRNAs (10):
hsa-miR-1229-3p hsa-miR-124-3p hsa-miR-188-5p hsa-miR-192-5p hsa-miR-197-3p hsa-miR-26b-5p hsa-miR-335-5p hsa-miR-423-5p hsa-miR-935 hsa-miR-98-5p

microRNA set: GO0008514 organic anion transmembrane transporter activity
